Organism: Mus musculus
Source: miEAA, MirGeneDB node locus precursor

microRNAs (143):
- mmu-mir-191
- mmu-mir-99a
- mmu-mir-449c
- mmu-mir-367
- mmu-mir-30b
- mmu-mir-92a-1
- mmu-mir-24-2
- mmu-let-7e
- mmu-mir-135a-2
- mmu-mir-9-1
- mmu-mir-146b
- mmu-mir-199a-2
- mmu-mir-219a-1
- mmu-mir-33
- mmu-mir-497a
- mmu-mir-218-1
- mmu-mir-302d
- mmu-mir-15a
- mmu-mir-150
- mmu-mir-181b-1
- mmu-mir-29b-2
- mmu-mir-125b-1
- mmu-mir-124-2
- mmu-mir-130a
- mmu-mir-19a
- mmu-mir-27a
- mmu-mir-1a-2
- mmu-mir-20a
- mmu-mir-7a-1
- mmu-mir-30c-1
- mmu-let-7c-2
- mmu-mir-98
- mmu-let-7b
- mmu-mir-137
- mmu-mir-449a
- mmu-mir-190b
- mmu-mir-205
- mmu-mir-10a
- mmu-mir-503
- mmu-mir-9-2
- mmu-mir-29a
- mmu-mir-100
- mmu-mir-135b
- mmu-let-7i
- mmu-mir-302c
- mmu-mir-301b
- mmu-mir-103-2
- mmu-mir-103-1
- mmu-mir-301a
- mmu-mir-1306
- mmu-let-7a-2
- mmu-mir-219a-2
- mmu-mir-29b-1
- mmu-let-7g
- mmu-mir-34b
- mmu-mir-17
- mmu-mir-153
- mmu-mir-10b
- mmu-mir-302b
- mmu-mir-128-1
- mmu-mir-124-3
- mmu-mir-30e
- mmu-mir-18b
- mmu-mir-196a-1
- mmu-mir-9-3
- mmu-mir-146a
- mmu-mir-93
- mmu-mir-196b
- mmu-mir-140
- mmu-mir-27b
- mmu-mir-23a
- mmu-mir-125b-2
- mmu-mir-135a-1
- mmu-let-7a-1
- mmu-mir-16-1
- mmu-mir-302a
- mmu-mir-214
- mmu-mir-19b-1
- mmu-mir-190a
- mmu-mir-106a
- mmu-mir-148b
- mmu-mir-30c-2
- mmu-mir-129-1
- mmu-mir-23b
- mmu-let-7d
- mmu-mir-181a-1
- mmu-mir-222
- mmu-mir-206
- mmu-mir-199b
- mmu-mir-34c
- mmu-mir-181d
- mmu-mir-218-2
- mmu-mir-363
- mmu-mir-24-1
- mmu-mir-99b
- mmu-mir-107
- mmu-mir-142a
- mmu-mir-125a
- mmu-mir-181a-2
- mmu-mir-139
- mmu-mir-221
- mmu-let-7c-1
- mmu-mir-25
- mmu-mir-181c
- mmu-mir-211
- mmu-mir-195a
- mmu-let-7f-2
- mmu-mir-196a-2
- mmu-mir-7a-2
- mmu-mir-16-2
- mmu-let-7f-1
- mmu-mir-34a
- mmu-mir-26a-2
- mmu-mir-124-1
- mmu-mir-29c
- mmu-mir-1a-1
- mmu-mir-106b
- mmu-mir-92b
- mmu-mir-449b
- mmu-mir-32
- mmu-mir-18a
- mmu-mir-15b
- mmu-mir-130b
- mmu-mir-20b
- mmu-mir-181b-2
- mmu-mir-19b-2
- mmu-mir-204
- mmu-mir-129-2
- mmu-mir-152
- mmu-mir-199a-1
- mmu-mir-133a-1
- mmu-mir-30d
- mmu-mir-92a-2
- mmu-mir-7b
- mmu-mir-133b
- mmu-mir-30a
- mmu-mir-133a-2
- mmu-mir-26a-1
- mmu-mir-322
- mmu-mir-425
- mmu-mir-128-2
- mmu-mir-148a
- mmu-mir-26b

microRNA set: Gnathostomata
